Disease: Diffuse Glioma
Species: Homo sapiens
Database: DisGeNET, all sources
UMLS: C4289690
Class: Neoplastic Process

Score 0.1 to 0.3 (2):
IDH1, IDH2

Score below 0.1, mostly text-mined (7):
MGMT, BRAF, MSR1, PTPN1, ZEB1, AGO2, WDFY3-AS2
